Organism: Candida dubliniensis CD36
Source: Gene Ontology annotations
Aspect: biological process
Evidence codes: IEA electronic annotation

Genes annotated directly (1):
- SAC6 (fimbrin): acts upstream of or within, IEA

Further genes annotated to more specific terms (1):
MYO2

GO term: formin-nucleated actin cable organization
A process that results in the assembly, arrangement of constituent parts, or disassembly of a formin-nucleated actin cable.
Identifier: GO:0110009
Parent terms: is a actin filament bundle organization
Child terms with annotated genes: formin-nucleated actin cable assembly (1)
